# pharyngeal arch 7

Organism: Danio rerio
Source: FishEnrichr library Phenotype GeneRIF Predicted zscore
Set type: genes predicted for the term from their co-expression with genes already linked to it

Genes (84):
ackr3b, actc2, ajuba, akt2, alcamb, amotl2a, arf1, asic4b, boc, cav3, cdh2, cdkn1ca, cemip2, col18a1a, col4a5, col4a6, cxcl12b, dag1, dla, dlc, dld, dtnba, efemp2a, efnb2b, ehd1b,
ewsr1a, fbn3, flncb, fn1a, foxc1a, foxi3a, frem1b, frem3, fzd7a, gfpt1, gli1, gli2a, gli2b, greb1, her8a, hoxb1a, hoxc9a, hoxd4a, hsp90aa1.1, igf2bp1, isl2a, jam3b, krt8, lama1, lama5,
lamb1a, lfng, meis1b, meis3, meox1, mmp15b, mvp, myf5, myh10, naca, net1, neurog1, nkx6-1, nr4a2b, pard6gb, pax9, plod1a, ptch2, serpinh1b, slit3, smad1, smo, smyd1b, sulf1, tnnt2c,
tnnt3a, vangl2, vclb, wls, wnt5b, wwtr1, yap1, ybx1, znf503
